GO Biological Process 2018
Organism: Caenorhabditis elegans
Source: WormEnrichr
Each entry lists genes annotated to a Gene Ontology biological process.

telomere maintenance via telomere lengthening (GO:0010833): trt-1, smg-7, smg-6, mrt-2, mrt-1, rpa-1, rad-50
regulation of smooth muscle contraction (GO:0006940): pat-3, pat-4, snb-1, ser-5, unc-112, stim-1, msp-77, msp-38
phosphorylated carbohydrate dephosphorylation (GO:0046838): C01B10.3, ocrl-1, unc-26, inpp-1, ttx-7, ipp-5, inpp-5K, mtm-3
inositol phosphate catabolic process (GO:0071545): C01B10.3, ocrl-1, unc-26, inpp-1, ttx-7, ipp-5, inpp-5K, mtm-3
glycerophospholipid metabolic process (GO:0006650): crls-1, bus-18, gpcp-1, ipla-1, gpcp-2, mtm-6, inpp-5K
ncRNA 3'-end processing (GO:0043628): mut-7, ints-6, parn-2, cpsf-3, ints-2
C4-dicarboxylate transport (GO:0015740): slc-25A10, K02F3.2, nac-1, nac-3, nac-2
positive regulation of protein complex assembly (GO:0031334): rod-1, ndc-80, knl-3, spdl-1, tppp-1
organophosphate ester transport (GO:0015748): prel-1, strt-7, strt-10, tat-1, prel-3, num-1, obr-3
amino sugar biosynthetic process (GO:0046349): gna-2, pgm-3, C36A4.4, ogt-1, gna-1, T03F6.3
hydrogen transport (GO:0006818): hphd-1, vha-12, vha-2, pept-3, vha-1, vha-10
positive regulation of striated muscle cell differentiation (GO:0051155): unc-22, pat-3, pat-4, unc-89, pat-6, unc-15, cpna-1
regulation of sarcomere organization (GO:0060297): unc-22, pat-3, pat-4, unc-89, pat-6, unc-15, cpna-1
positive regulation of cell development (GO:0010720): unc-22, pat-3, pat-4, unc-89, pat-6, unc-15, cpna-1
regulation of establishment of protein localization (GO:0070201): pat-4, rab-10, rme-1, rab-8, rme-6
skeletal myofibril assembly (GO:0014866): unc-78, unc-89, pat-10, unc-54, unc-15, rho-1, unc-60
regulation of nervous system development (GO:0051960): hlh-25, hlh-14, prk-2, hlh-27, hlh-3, lin-22
regulation of glutamate receptor signaling pathway (GO:1900449): stg-2, stg-1, usp-46, cni-1, rab-6.2
regulation of neurotransmitter receptor activity (GO:0099601): stg-2, stg-1, usp-46, cni-1, rab-6.2
receptor metabolic process (GO:0043112): vps-28, rab-10, ehbp-1, dyn-1, mvb-12, Y37D8A.25, vps-37, tsg-101
positive regulation of ATPase activity (GO:0032781): dlc-5, dyci-1, dlc-4, dlc-3, rha-1, dlc-2, dlc-1, syd-2
actomyosin contractile ring organization (GO:0044837): ani-1, ani-2, rho-1, ani-3, rtkn-1
assembly of actomyosin apparatus involved in cytokinesis (GO:0000912): ani-1, ani-2, rho-1, ani-3, rtkn-1
regulation of neurotransmitter transport (GO:0051588): snt-1, ric-19, cpx-1, unc-17, mctp-1, slo-1
deoxyribonucleotide metabolic process (GO:0009262): rnr-2, F54H12.2, rnr-1, F09E5.3, F19G12.2
negative regulation of axon guidance (GO:1902668): rpm-1, mab-20, slt-1, clec-38, unc-40, smp-2, smp-1
regulation of post-embryonic development (GO:0048580): uggt-2, uggt-1, tpst-1, sep-1, sem-2
transition metal ion homeostasis (GO:0055076): cutc-1, smf-3, smf-2, smf-1, haly-1
cellular response to superoxide (GO:0071451): sod-1, sod-2, sod-3, sod-4, sod-5
negative regulation of organelle assembly (GO:1902116): sop-2, epg-5, epg-4, epg-3, epg-2, xrn-1
aminoglycan biosynthetic process (GO:0006023): bus-17, sqv-2, bre-5, sqv-4, F48F7.3, bus-2
chondroitin sulfate metabolic process (GO:0030204): chhy-1, sqv-3, chst-1, sqv-7, sqv-6, sqv-8
positive regulation of microtubule motor activity (GO:2000576): dlc-5, dyci-1, dlc-4, dlc-3, dlc-2, dlc-1, syd-2
regulation of ATP-dependent microtubule motor activity, plus-end-directed (GO:2000580): dlc-5, dyci-1, dlc-4, dlc-3, dlc-2, dlc-1, syd-2
positive regulation of DNA recombination (GO:0045911): syp-1, xpd-1, syp-2, wrn-1, wapl-1, him-6
regulation of microtubule depolymerization (GO:0031114): ptrn-1, spas-1, cls-1, tac-1, apr-1, zyg-8
regulation of phagocytosis, engulfment (GO:0060099): piki-1, swan-1, uig-1, ndk-1, unc-112, tat-1, srgp-1
hydrogen peroxide metabolic process (GO:0042743): ctl-2, ctl-1, ctl-3, prdx-6, prdx-2
establishment of protein localization to mitochondrial membrane (GO:0090151): C47G2.3, tin-9.1, romo-1, Y94A7B.11, tin-13, tin-10, R04F11.5
energy coupled proton transport, down electrochemical gradient (GO:0015985): unc-32, asg-1, asg-2, asb-2, atp-5, F58F12.1, asb-1, Y82E9BR.3
